Organism: Homo sapiens
Source: Probes & Drugs

Targets (5):
- KMT2A (lysine methyltransferase 2A): biochemical pActivity 4.9
- BLM (BLM RecQ like helicase): biochemical pActivity 7.0
- PMP22 (peripheral myelin protein 22): biochemical pActivity 4.02
- MEN1 (menin 1): biochemical pActivity 4.9
- NFO: biochemical pActivity 5.55

Compound: L-368,899 hydrochloride
